# hsa-miR-890

Organism: Homo sapiens
Source: Harmonizome dataset TargetScan Predicted Nonconserved microRNA Targets
Set type: microRNA
Association: target gene-microRNA associations predicted using nonconserved miRNA seed sequences
Measurement: association by computational motif search

microRNA 890. microRNAs (miRNAs) are short (20-24 nt) non-coding RNAs that are involved in post-transcriptional regulation of gene expression in multicellular organisms by affecting both the stability and translation of mRNAs. miRNAs are transcribed by RNA polymerase II as part of capped and polyadenylated primary transcripts (pri-miRNAs) that can be either protein-coding or non-coding. The primary transcript is cleaved by the Drosha ribonuclease III enzyme to produce an approximately 70-nt stem-loop precursor miRNA (pre-miRNA), which is further cleaved by the cytoplasmic Dicer ribonuclease to generate the mature miRNA and antisense miRNA star (miRNA*) products. The mature miRNA is incorporated into a RNA-induced silencing complex (RISC), which recognizes target mRNAs through imperfect base pairing with the miRNA and most commonly results in translational inhibition or destabilization of the target mRNA. The RefSeq represents the predicted microRNA stem-loop. [provided by RefSeq, Sep 2009] (NCBI Entrez Gene Database, 100126303)

Genes (375):
ITGA2, SLC16A14, TYRP1, ELK3, LYLDT1, PROK2, GYS2, NID1, ATP5MC3, FANCL, HLCS, ETFBKMT, KRABD1, GAD2, SERBP1, FUT9, MVB12B, FAM221A, URI1, G6PC2, GALNT3, SGCD, SGTB, HHAT, SERTAD2,
RBMX, KCNV1, OR12D3, HEATR5B, STKLD1, XPC, USF3, ECHDC1, PCDHB4, CHD9, GALNT10, SMCO3, GLIPR1L2, EGF, MOG, ZNF296, C16orf46, BLOC1S6, AK4, AIPL1, SCLY, PLCXD1, ZNF471, CLK4, AMPD3,
APOBEC3A, LAPTM4B, LONP2, SPTLC3, C6orf120, RBMXL1, PEG3, OCRL, ANKS6, TIGAR, MAP2K1, CFAP91, NFX1, ALG10, SOX17, OPN5, FGFBP3, SEH1L, ZNF92, LAMA4, DGAT2L6, MTRNR2L7, CD244, CLVS1, NR5A2,
FMO4, AHCTF1, NFKBIE, ZDHHC6, PI4K2B, NRCAM, RIMKLB, BBS10, OSTM1, TMEM39A, ECPAS, PALLD, DYNC1I1, PRDX6, OR7D2, FGF12, ASTE1, GALNT4, FXR1, XIRP1, PPFIA2, IL33R, ARHGAP42, AKAP13, RLIG1,
POC1B-GALNT4, RALGAPA1, HLTF, ACTBL2, TRANK1, HOOK3, APBA2, CDK6, ZNF280D, ZNF181, ANKRD34B, HSPA9, ADGRG6, BOD1L1, NRXN1, CCDC40, AMD1, P2RX5, GLI2, ZNF770, CCDC34, KCNE1, AIFM2, C1orf52, TRIM36,
SETD9, CCDC73, SNRPD1, CCDC54, FSTL5, GNS, P2RY1, EVI2B, TBC1D8, FCGR3B, WARS1, COA5, MAGOHB, SLC24A1, NHLRC3, DGKI, TCF7L2, PROCR, CYP26A1, KRIT1, ZNF549, FBXL17, ENPP5, DPP10, CPED1,
TMEM127, PGBD2, HDAC8, CXorf66, CHEK1, GNG4, PCDHB11, IL16, ABHD17C, ELOC, CNGA3, IL5RA, DDHD2, TOMM7, IRS1, BLOC1S4, RCL1, TRMT1L, ANGPTL3, STRADB, MBTD1, IDS, TTC19, APOBEC3H, C1orf141,
WEE1, ZNF585B, ADGRG4, JDP2, REST, MTMR6, POPDC1, TOR1A, UHRF2, LINC02860, RAB21, CBLN4, THUMPD2, NARS1, COL22A1, TEDDM1, ANO5, ZNF829, SRD5A2, ZC3H6, CPXCR1, WDR36, F3, KATNAL1, PLCH1,
SPART, EVI5, UTRN, ARHGAP5, SH3PXD2B, FAM151B, ANGEL2, SECTM1, SLC30A6, CER1, RAPH1, TMEM67, SLC9A8, FRY, UBE2NL, APOBEC3B, ZNF606, POGLUT3, MAFA, TULP4, DCP1A, FOXP1, MTMR11, CFAP418, LIFR,
C1orf74, TRA2B, LRRC75A, USP2, DNAAF8, TOMM22, PROX1, NDUFAF4, TMEM158, C4orf46, CCSER2, DLEU7, SIAE, CNTD1, POLI, SGMS2, CHMP3, PIGV, SOCS2, PAFAH1B1, RNF103-CHMP3, CEP57L1, NUFIP1, APOD, PLEKHA1,
SLC10A1, PABPC4L, MYOC, SOCS3, TMEM268, OTOF, UBLCP1, PRRX1, DCPS, PHAX, SSBP1, DNAI2, SORL1, MAPT, SLC17A4, RCC1L, PTH, KLHL12, NECAB1, CAV1, EHHADH, GLRA2, FCGR3A, ARHGAP31, STRBP,
ANKRD49, ESYT1, AHDC1, MACO1, H3-5, ZNF615, HS3ST5, GNG12, ZBBX, RAB12, FRMD6, WDR48, CDH11, MIS18BP1, CNRIP1, ANXA9, IDH3A, DCK, SLC39A8, MAGEA4, GLDN, GARIN1A, ADH6, IL21, LAGE3,
PPM1K, ABCC6, RFTN2, PPP2R3A, CAP2, SLC25A40, TMPRSS2, ZYG11B, MATR3, RBM26, AHCYL1, LHFPL5, IDH1, FAM162A, TANC1, ZDHHC7, MYCT1, TUBA3D, LRIF1, ANXA2, MINDY2, CDC14A, COL5A2, INTS6, METAP1,
PARD3B, TRAF5, UTP25, TMEM170B, LUZP2, SLC19A2, PDIK1L, MRO, FAM217B, SCUBE3, MAPDA, UBE2W, KRT77, SYNPO2L, BRD1, RPL32, NEK11, COL20A1, SREK1, RDH10, OSBPL9, CALCOCO2, MESP2, TET1, MAGEA12,
BAZ1A, MAOB, OTUD3, MAGEA1, C11orf58, ERCC1, MAGEA2, LDB1, PNISR, TMC1, GAP43, MAGEA2B, BSG, EPB41L2, FGF5, SPC25, SLC9A4, TBC1D2B, ANKRD37, MAP2K3, DOK5, TCAF2, ASPH, XKR9, SASS6

Link: http://www.targetscan.org/cgi-bin/targetscan/vert_70/targetscan.cgi?mirg=hsa-miR-890
